# N,N-Diethyl-3-methylbenzamide

Organism: Homo sapiens
Source: DSigDB
Evidence: PubChem bioassay activity

Targets (3):
- AHR (aryl hydrocarbon receptor): Potency 60.5094 uM
- ESR1 (estrogen receptor 1): Potency 2.6603 uM; Potency 21.3138 uM; Ratio Potency (uM) 25.797 uM
- HPGD (15-hydroxyprostaglandin dehydrogenase): Potency 25.1189 uM
